Gene list: regulation of cholesterol transport
Species: Homo sapiens
Database: Harmonizome dataset GO Biological Process Annotations 2023
Description: Any process that modulates the frequency, rate or extent of the directed movement of cholesterol into, out of or within a cell, or between cells, by means of some agent such as a transporter or pore. (Gene Ontology, GO_0032374)
Link: http://amigo.geneontology.org/amigo/term/GO_0032374
Set type: biological process
Association: gene-biological process associations from curated gene annotations
Measurement: association by literature curation

Genes (24):
- NFKB1 (nuclear factor kappa B subunit 1)
- NUS1P3 (NUS1 pseudogene 3)
- APOC1 (apolipoprotein C1)
- APOA1 (apolipoprotein A1)
- TSPO (translocator protein)
- LAMTOR1 (late endosomal/lysosomal adaptor, MAPK and MTOR activator 1)
- ABCB4 (ATP binding cassette subfamily B member 4)
- ABCA2 (ATP binding cassette subfamily A member 2)
- ABCA13 (ATP binding cassette subfamily A member 13)
- LIPG (lipase G, endothelial type)
- ABCA8 (ATP binding cassette subfamily A member 8)
- NR1H3 (nuclear receptor subfamily 1 group H member 3)
- APOA4 (apolipoprotein A4)
- YJEFN3 (YjeF N-terminal domain containing 3)
- LRP1 (LDL receptor related protein 1)
- APOC2 (apolipoprotein C2)
- NAXE (NAD(P)HX epimerase)
- TTC39B (tetratricopeptide repeat domain 39B)
- ABCA5 (ATP binding cassette subfamily A member 5)
- OSBPL6 (oxysterol binding protein like 6)
- NR1H2 (nuclear receptor subfamily 1 group H member 2)
- CETP (cholesteryl ester transfer protein)
- APOA2 (apolipoprotein A2)
- ARV1 (ARV1 fatty acid homeostasis modulator)
